Organism: Candida tropicalis MYA-3404
Source: Gene Ontology annotations
Aspect: molecular function
Evidence codes: IEA electronic annotation

Genes annotated directly: enables, IEA (8):
BUD5, DCK2, CSC25, LTE1, CDC24, BEM2, CTRG_05815, DCK1

GO term: guanyl-nucleotide exchange factor activity
Stimulates the exchange of GDP to GTP on a signaling GTPase, changing its conformation to its active form. Guanine nucleotide exchange factors (GEFs) act by stimulating the release of guanosine diphosphate (GDP) to allow binding of guanosine triphosphate (GTP), which is more abundant in the cell under normal cellular physiological conditions.
Identifier: GO:0005085
Synonyms: GDP-dissociation stimulator activity; GDS; GEF; guanyl-nucleotide release factor activity; guanyl-nucleotide releasing factor; Rho guanine nucleotide exchange factor
Parent terms: is a GTPase regulator activity
